# GZF1 (GDNF inducible zinc finger protein 1)

Organism: Homo sapiens
Source: ChEA3 tissue library, skin
Content: genes co-expressed with the factor in samples of this tissue

Co-expressed genes (300):
AC073264.6, OR7E156P, BEND7P1, RP11-763B22.11, MTND6P6, AC092881.1, YWHAZP4, AC003989.4, PGM5P4, KRT17P8, PLET1, RP11-51F16.9, OR7E29P, RP11-116B19.2, RP11-157J24.1, ZBTB5, CXADRP2, TCFL5, MIEF2, HNRNPA3P12, ZNF251, RPS26P11, NLRC4, DPY19L1P2, AP000925.2,
KRT18P51, SLC2A12, NEK6, ZNF622, STK17A, RPL10AP1, HYLS1, FUNDC1, TBCE, KRT18P23, DRD4, RNF141, ZNRF3, RP11-77K12.7, MYO1B, ATG101, TDG, AC007969.4, IFNA20P, EEF2KMT, ADCK1, HMGB1P44, RPL31P61, RP11-956J14.2, MOSMO,
SLC4A11, MED26, NAGPA, RTL6, U2AF1, AC125238.2, AC006026.1, MGAT5, PPP1R26, RPL21P38, CHTOP, AOC2, ARL16, CAPN7, SNRPA1, SCAF8, IER5, ASB1, LRRC59, ZNF202, KCTD5, ABHD17B, LLNLR-285B5.1, ZNF419, NF1P10,
LDHAP2, CTBP2P1, RCE1, YRDC, MTREX, DFFBP1, RPSAP52, KRT18P49, PPIHP1, TCEA1P4, SNX11, TRIP12, OR1E1, RP11-10F11.4, ALCAM, PAXIP1, BNIP3P11, CBX8, TIMM8BP1, SUMO1P2, CIMAP1A, RP11-274M17.1, TUBB1, TRMT112P3, PANX1,
HUS1B, CTC-340A15.1, RPL23P4, MT1CP, FAM219B, SEC23B, RP5-862P8.3, OSGIN2, ZBTB45P1, ZNF182, NFYA, EIF2A, XPNPEP1, FAM149B1, ZNF692, APTX, RP3-481A17.1, HRH1, PRM3, RHEB, RAC1P1, LINC02693, HIGD1B, TOR2A, EGLN2,
TSPYL4, TRAF4, DHX34, TADA2B, RP11-1082L8.1, PIGFP3, STX5, RP11-392O18.2, ADI1, SPATA2, TNPO1, METRN, MTND4LP1, MRM1, UBQLN1, RPL21P41, SCO1, RFK, BCAR3, BRD2, ZSCAN16, RIOX1, ATRN, C1QBPP2, CC2D1B,
RBM14, B4GAT1, ENTR1, HNRNPA1P42, REXO4, RP11-227H4.1, ENTPD7, KRT18P13, SENP3, C11orf42, CHAMP1, NRG1, LSM14B, FAM3C, NDRG3, GPBAR1, VAPB, RC3H2, CNOT6LP1, TNFRSF10B, USP35, PPP1R16A, GADD45A, RP13-228J13.5, USP1,
USP25, CDKN1B, MAFG, KRT18P11, FADD, TRIM11, SHARPIN, POGK, CCDC186, AC010642.2, RPL23AP16, ADORA2B, GTPBP2, MAPKAP1, ZMAT3, AMMECR1L, SMCR8, PRXL2B, GCC1, PAICSP1, DUSP5, KRT18, PMS2P3, MCL1, ZNF587B,
LLPHP2, RP11-333E13.2, UBA3, E2F7, PACSIN3, EWSR1, GLIPR1L1, RING1, AEN, CCDC61, RNF145, RP11-815I22.1, RP11-305E17.4, GALE, CCNY, OR2C3, SPATA31G1, CTC-457E21.4, PROSER2, AGFG1, RP1-131F15.2, TSPAN17, RP11-286H14.4, YKT6, PTGES2,
PVR, KRT8P29, ADRA1D, TRIM25, GPR75, AC002075.4, PIAS1, OCRL, WASHC2FP, ZNF792, PTPA, RP11-635N19.2, PDCD11, SLC2A3P4, RP11-632K21.3, AC009506.2, TRIM27, RBM12, NEDD4L, PRKAG2, TP53TG5, PRNP, ZNF324B, RP11-192M23.1, C19orf25,
KRT18P7, RP11-583F2.6, MAT2A, AC011742.3, MYRF, TSSK6, CYTH2, PREP, ENTPD6, UBE2D3P3, NUAK1, IL23A, HNRNPA1P49, STK39, TPRKB, HMGXB3, PDF, RP1-249H1.3, RBM15, PPP4R2, GPR22, FAM53C, THUMPD1P1, ROBO3, ZDHHC7,
AC012354.8, PHLDA3, JOSD1, TSSK5P, VPS37B, ARMH2, TRA2B, CFAP184, DPY19L1, CDC42EP3P1, ADO, CTC-281F24.5, RP11-720N19.1, SLC30A1, DDN, RRP36, CYCSP43, UTP25, ARHGEF2, RTL9, MYBL1, PPP1R15A, ZNF606, RAB6B, RP11-212D19.5
